PMC7359798 F3
Homo sapiens, Enrichr library PFOCR Pathways 2023

Study: PMC7359798
Set type: genes read from a pathway figure of a published paper
Resource: https://pfocr.wikipathways.org/

Genes (43):
AIM2, APOBEC3, APOBEC3B, APOBEC3D, APOBEC3F, APOBEC3H, BCL10, CARD9, CGAS, DNASE2, G3BP1, HMGB1, HSPA8, IFI16, IFI203, IFI203-PS, IFI204, IFI205, IFI206, IFI207, IFI208, IFI209, IFI211, IFI213, IFI214,
IRF3, IRF5, IRF7, MAVS, MNDAL, MYD88, NLRP3, NONO, PLD3, PLD4, RAD50, SAMHD1, TBK1, TFAM, TLR9, TRAF6, TREX1, ZCCHC3
